Gene list: GOBP_POSITIVE_REGULATION_OF_NEUTROPHIL_MIGRATION
Species: Mus musculus
Database: MSigDB 2026.2.Mm, GO biological process
Description: positive regulation of neutrophil migration
Exact source: GO:1902624

Members (42):
- C1qbp (complement component 1, q subcomponent binding protein)
- Rac2 (Rac family small GTPase 2)
- Rtn4 (reticulon 4)
- Pawr (pro-apoptotic WT1 regulator)
- Dapk2 (death-associated protein kinase 2)
- Ccl21a (C-C motif chemokine ligand 21 (serine))
- Il1b (interleukin 1 beta)
- Mcu (mitochondrial calcium uniporter)
- Thbs4 (thrombospondin 4)
- Sell (selectin, lymphocyte)
- Ccl21b (C-C motif chemokine ligand 21B (leucine))
- Ednra (endothelin receptor type A)
- Fut7 (fucosyltransferase 7)
- Tirap (toll-interleukin 1 receptor (TIR) domain-containing adaptor protein)
- Rac1 (Rac family small GTPase 1)
- Cd74 (CD74 antigen (invariant polypeptide of major histocompatibility complex, class II antigen-associated))
- Myo1f (myosin IF)
- Lbp (lipopolysaccharide binding protein)
- Perp (PERP, TP53 apoptosis effector)
- Mrgprb2 (MAS-related GPR, member B2)
- Ccr7 (C-C motif chemokine receptor 7)
- Il1a (interleukin 1 alpha)
- Xcl1 (chemokine (C motif) ligand 1)
- Fut4 (fucosyltransferase 4)
- Il1r1 (interleukin 1 receptor, type I)
- Ripor2 (RHO family interacting cell polarization regulator 2)
- C5ar1 (complement component 5a receptor 1)
- Nckap1l (NCK associated protein 1 like)
- Edn1 (endothelin 1)
- Mdk (midkine)
- Camk1d (calcium/calmodulin-dependent protein kinase ID)
- C3ar1 (complement component 3a receptor 1)
- Adam8 (a disintegrin and metallopeptidase domain 8)
- Ptger3 (prostaglandin E receptor 3 (subtype EP3))
- Cd99l2 (CD99 antigen-like 2)
- Ptger4 (prostaglandin E receptor 4 (subtype EP4))
- Dysf (dysferlin)
- Ccl19 (C-C motif chemokine ligand 19)
- Dnm1l (dynamin 1-like)
- Mospd2 (motile sperm domain containing 2)
- Il23a (interleukin 23, alpha subunit p19)
- Cxcr2 (C-X-C motif chemokine receptor 2)
